SLK (STE20 like kinase)
Homo sapiens, KEA3, The Kinase Library library

Content: substrates predicted from peptide-array kinase motifs

Predicted substrates (910):
AANAT, AATF, ABCB1, ABCC4, ABCC5, ABI1, ABI2, ABR, ACACB, ACAP1, ACIN1, ACOT9, ACTN1, ACTN2, ACTN3, ACTN4, ADAM10, ADCY2, ADD1, ADD2, ADD3, ADGRL2, ADGRL3, ADRA1A, ADRA1D,
AEBP2, AFAP1L1, AFF1, AGAP3, AGL, AGMO, AHR, AIP, AKAP12, AKAP13, AKIP1, AKNA, AKR1B1, AKR1B10, AKR1B15, ALPK3, ALYREF, AMER1, AMOT, ANKRD17, ANKRD33B, ANLN, ANXA1, ANXA2, AP2B1,
AP4E1, APC, APLP2, APP, AQP5, AQP9, ARAP3, ARCN1, ARHGAP10, ARHGAP11A, ARHGAP17, ARHGAP18, ARHGAP21, ARHGAP25, ARHGAP30, ARHGAP35, ARHGAP45, ARHGAP6, ARHGAP9, ARHGEF11, ARHGEF12, ARHGEF17, ARHGEF2, ARHGEF26, ARID1A,
ARID1B, ARMC10, ARVCF, ATG2B, ATG4B, ATM, ATN1, ATP1B3, ATP2B1, ATP2B2, ATP2B4, ATXN3, AURKB, AURKC, BABAM1, BAG3, BAG6, BAHD1, BAIAP2, BAIAP2L1, BANK1, BBX, BCAR3, BCCIP, BCL11B,
BCL9L, BCLAF1, BCLAF3, BDP1, BICDL2, BLM, BLTP2, BLVRA, BMP2K, BNC1, BNIP1, BORA, BRAF, BRD4, BRIP1, BTK, BTRC, BUB1, BUD13, CAMSAP1, CAMSAP2, CAMSAP3, CAP1, CARD9, CARMIL1,
CASKIN1, CASKIN2, CASP3, CASP7, CASP9, CASR, CASS4, CAST, CBARP, CBX3, CCDC85C, CCDC88A, CCDC88C, CCN1, CCNYL1, CCT6A, CD226, CD2AP, CD6, CD7, CD99L2, CDC25A, CDC25C, CDC42BPA, CDCA2,
CDCA3, CDCA7, CDK1, CDK11A, CDK11B, CDK12, CDK13, CDKN1A, CDR2L, CEBPB, CENPA, CENPE, CENPT, CEP128, CEP170, CEP95, CFAP45, CFL1, CFTR, CGN, CHAF1B, CHCHD3, CHEK1, CHORDC1, CISD2,
CLASP1, CLCC1, CLDN1, CLK2, CLK3, CMKLR1, CNN1, COBLL1, COIL, COPS5, CPAP, CRIM1, CRIP2, CRMP1, CSNK1D, CSNK2B, CTNNAL1, CTNNB1, CTNND1, CYFIP1, CYLD, CYTH2, DAPK3, DCBLD2, DDX17,
DDX23, DDX3X, DDX5, DENND1A, DENND2B, DENND3, DENND4A, DGKD, DGKG, DHCR24, DHX15, DIAPH2, DIAPH3, DIDO1, DKC1, DMTN, DMWD, DNAJC5, DNMBP, DOCK1, DOCK11, DOCK7, DOCK8, DOCK9, DRD2,
DRD3, DSG2, DSN1, DUOX1, DVL1, DVL2, DVL3, E2F6, EEF1G, EEF2K, EFR3A, EFR3B, EGFR, EHD1, EHD2, EHD4, EIF2AK2, EIF3E, EIF4B, ELF1, ELF2, ENAH, ENO1, ENSA, EPB41L2,
EPG5, EPHA2, EPRS1, EPS15L1, EPS8, EPS8L2, ERBB2, ERBB4, ERICH2, ESYT1, ETS1, EXOC3L2, EZR, F11R, FAM111A, FAM111B, FAM117B, FAM76B, FCER1G, FCGR2A, FGD3, FGF2, FGG, FHDC1, FHIP1B,
FHOD1, FLNC, FMNL2, FMNL3, FNBP1, FOXF1, FOXG1, FOXK1, FOXK2, FOXO1, FOXO3, FOXP3, FRK, FRMD4A, FRMD4B, FRMD6, FRYL, FTSJ3, FXYD1, GAB1, GAB2, GAB3, GANAB, GARRE1, GDAP2,
GDI2, GEMIN8, GIMAP1-GIMAP5, GIT2, GLCCI1, GPKOW, GPR37, GPSM2, GRIK1, GRIP1, GSDME, GSTM1, GSTM2, GSTM4, GTF3C2, H2AC18, H2AC19, H2AC20, H2AC21, H2AC6, H2AX, H2BC3, H3C1, H3C10, H3C11,
H3C12, H3C2, H3C3, H3C4, H3C6, H3C7, H3C8, HAUS6, HAUS8, HECTD1, HES1, HEXIM1, HK1, HMGXB4, HNRNPA1, HNRNPA2B1, HNRNPL, HNRNPR, HRAS, HRH1, HSP90AA1, HSP90AB1, HSPB1, HSPB8, HUWE1,
IFI16, IFRD1, IL1RAP, IL2RA, ILDR1, ILF3, ILK, INCENP, INPP4A, INPPL1, IRS1, IRS2, ITCH, ITGA4, ITGB4, JMJD1C, JUN, JUNB, JUP, KCNAB2, KCNH2, KCNJ12, KCNJ8, KCNK12, KCNN4,
KCNQ1, KCNQ4, KDELR1, KDM1A, KHDRBS1, KIAA1217, KIAA1671, KIF13A, KIF14, KIF1C, KLF10, KLF2, KLF4, KLF5, KMT2A, KMT2D, KPNA3, KPNA6, KRAS, KRT18, KSR1, LAD1, LAMTOR1, LARP1, LARP4,
LARP4B, LATS1, LBR, LDB3, LDHA, LIG1, LIMCH1, LIMK2, LMBRD2, LMO7, LMTK2, LPAR1, LPP, LRBA, LRCH1, LRCH2, LRP2, LRRC47, LRRK2, LSM6, LST1, LTBP1, LUC7L2, MACF1, MAGI3,
MAP1LC3B, MAP2, MAP3K1, MAP3K11, MAP3K21, MAP4K3, MAP7, MAP7D1, MAP7D2, MARCKS, MARCKSL1, MARK2, MARS1, MARVELD2, MAST1, MAST3, MAST4, MASTL, MATR3, MBP, MCTS1, MDM4, MECP2, MEPCE, MET,
METAP2, MGA, MICAL1, MICAL3, MICALL1, MINK1, MIS18BP1, MLF2, MLPH, MOB1A, MOB1B, MOB3A, MON1B, MORC3, MPRIP, MSN, MSX2, MTA2, MTCL2, MTF2, MTMR10, MTMR14, MTSS2, MUC1, MVB12A,
MVP, MYBPC1, MYC, MYCBP2, MYH1, MYH13, MYH2, MYH9, MYL9, MYO18A, MYO1E, MYO1F, MYOD1, MYOM2, MYPN, NABP2, NADK, NAT10, NAV1, NAV2, NBR1, NCF1, NEB, NEDD4L, NEK11,
NELFA, NEO1, NES, NF1, NF2, NFATC1, NFATC2, NFKB2, NHERF1, NHSL1, NHSL3, NIFK, NIN, NKRF, NKTR, NLGN4X, NOL10, NOLC1, NOP2, NOP56, NOS3, NOTCH2, NOTCH4, NOX5, NPM1,
NR2F6, NRAS, NRF1, NSD2, NUDC, NUFIP2, NUMA1, NUMB, NUP35, NUP93, NUP98, OBSCN, OCLN, OLA1, ORAI1, OSBPL9, OXR1, P2RY2, PA2G4, PABPC1, PABPC1L2A, PABPC1L2B, PABPC3, PABPC4, PAK1,
PAK2, PAK3, PAK4, PAK5, PAK6, PALM2AKAP2, PARD3, PAWR, PCDH1, PCDH7, PCF11, PCM1, PCNX1, PDS5B, PDXDC1, PDZD2, PEAK1, PEAR1, PEBP1, PELI1, PEX1, PFKFB2, PFKP, PHACTR2, PHACTR4,
PHF2, PHF6, PHIP, PHLDB2, PHLPP2, PIK3CB, PIK3CG, PIM1, PITPNA, PITX1, PKP1, PKP3, PLCB2, PLD1, PLD2, PLEK, PLEKHA5, PLEKHA6, PLEKHA7, PLEKHF2, PLEKHG1, PLEKHG3, PLG, PLK1, PLK3,
PLK4, PLXNB1, PML, PNN, PNP, PNPO, POF1B, POM121C, PPFIBP1, PPFIBP2, PPHLN1, PPIP5K1, PPM1H, PPP1R11, PPP1R12A, PPP1R3E, PPP2R5A, PPP2R5C, PPP2R5D, PRAM1, PRDM2, PREX1, PRKACB, PRKCD, PRKCH,
PRKCQ, PRM2, PRP4K, PRPF40A, PRR15, PRR5L, PRRC2A, PRRC2C, PTK2B, PTP4A1, PTP4A2, PTPN13, PTPN14, PTPN22, PTPN3, PTPN6, PUM1, PUM2, RAB13, RAB1A, RAB1B, RAB25, RAB35, RAB3A, RAB3B,
RAB3C, RAB3D, RAB40C, RAB5A, RAB7A, RAB8A, RAB8B, RACGAP1, RACK1, RAI1, RALA, RALB, RANBP2, RAP1GAP, RAPH1, RASA1, RASAL3, RASGRP1, RASGRP3, RASIP1, RASSF8, RB1, RBBP6, RBM15, RBM15B,
RBM27, RBMX, RBMXL1, RC3H2, RDX, REEP3, RELA, RELCH, REPS1, REV3L, RGS14, RICTOR, RIGI, RING1, RNASEH2C, RNF123, RNF2, RNF5, RNPS1, RPL15, RPL29, RPL4, RPL7, RPP38, RPRD1B,
RPS17, RPS21, RPS3A, RPS6KB2, RRP15, RRP1B, RSL1D1, RSRC1, RYBP, S100A7, S1PR1, SAC3D1, SACK1B, SACK1H, SAMSN1, SAP130, SAP30L, SBNO1, SCAF1, SCAMP4, SCARF2, SCEL, SELL, SEMA6A, SENP3,
SEPTIN6, SEPTIN9, SERPINB1, SETD2, SF1, SFPQ, SGCB, SH2D4A, SH3BP4, SH3GL1, SH3KBP1, SH3RF3, SHB, SHC1, SHKBP1, SIAH1, SIPA1, SIPA1L1, SKA1, SKP2, SLA2, SLC12A5, SLC12A8, SLC20A1, SLC20A2,
SLC25A11, SLC2A13, SLC45A4, SLC4A1, SLC4A4, SLC6A3, SLK, SLU7, SMAP1, SMN1, SMN2, SNAP23, SNRPA1, SNRPC, SORBS3, SOWAHD, SOX9, SPEN, SPIRE1, SPN, SPRY2, SRC, SRGAP2, SRI, SRRM1,
SRRM2, SRSF11, SRSF2, SRSF3, SRSF4, SRSF7, SRSF8, SRSF9, SSH2, STAT2, STIM1, STK10, STK24, STK26, STK38, STK39, STON2, STOX1, STX4, STX5, STXBP5, SVIL, SYBU, SYK, SYNPO2,
SYNRG, SYT6, SYTL1, TACC2, TAOK1, TAOK2, TBC1D3, TBC1D4, TBC1D5, TBXA2R, TCEAL1, TCF12, TDRD7, TECR, TENT2, TESK1, TGFB1I1, THEMIS2, THRAP3, TICRR, TIRAP, TLN1, TMEM123, TMEM169, TMEM209,
TNFRSF1A, TNIK, TNNI3, TNRC6B, TNRC6C, TNS1, TOR1AIP1, TP53, TPX2, TRA2A, TRA2B, TRAF2, TREML1, TRIM29, TRIOBP, TRIP12, TRPC1, TRPC3, TRPC6, TRPM8, TRPV6, TSN, TTF1, TTK, TTN,
TXN, TYR, UBAP2, UBE2I, UBE2O, UFD1, ULK1, UNC5B, USP11, USP15, USP22, USP32, USP43, USP54, USP6, UTP15, UVRAG, UVSSA, VANGL1, VAV1, VDAC1, VDAC2, VDAC3, VDR, VHL,
VPS13D, VRK1, VTN, WDR11, WDR37, WIPF2, WNK1, WNK4, WWC3, XRCC1, XRCC6, XRN2, YAF2, YBX3, ZAP70, ZC3H11A, ZC3H11B, ZC3H13, ZC3H14, ZCCHC9, ZDHHC5, ZDHHC8, ZFYVE26, ZIC1, ZIC2,
ZIC5, ZMYM4, ZNF148, ZNF174, ZNF318, ZNF511, ZNF511-PRAP1, ZNF592, ZNF609, ZNF687
